# GI-ME-N

Organism: Homo sapiens
Source: Harmonizome dataset COSMIC Cell Line Gene CNV Profiles
Set type: cell line
Association: gene-cell line associations by copy number variation of gene across cell lines
Measurement: copy number variation by microarray

Low copy number (3):
PRKN CFHR3 CFHR1
